Organism: Homo sapiens
Source: CellMarker 2.0
Tissue: Undefined
Condition: Mycosis fungoides

Marker genes (1):
- ACTA2 (actin alpha 2, smooth muscle): experiment (PMID 33968070)

Cell type: Myofibroblast, Undefined, Mycosis fungoides
Cell Ontology: CL:0000186
Papers: Single-Cell RNA Sequencing Reveals Tissue Compartment-Specific Plasticity of Mycosis Fungoides Tumor Cells. Frontiers in immunology 2021 (PMID 33968070)
